Organism: Homo sapiens
Source: Harmonizome dataset GlyGen Glycosylated Proteins
Set type: glycan
Association: protein-ligand (chemical) associations curated from protein association studies
Measurement: association by literature curation

Genes (25):
IGHG4, CFI, PLG, PLXNC1, LOX, CDH5, IGHG2, IGHE, TFRC, C3, APMAP, MFGE8, IGHM, UMOD, GAA, IGHG3, ARSA, KLK3, LAMP2, CD14, EFNA1, IGHG1, PSAP, IFNGR1, TIMP1

Gene set: G66538GV
Link: https://glygen.org/glycan/G66538GV
